Organism: Mus musculus
Source: Rat Genome Database disease ontology annotations
Evidence codes: IAGP association of genotype and phenotype; ISO sequence orthology

Genes annotated directly (9):
- Akap9 (A kinase anchor protein 9): ISO from ClinVar PMID:23861362
- Dsp (desmoplakin): ISO from ClinVar PMID:25351510
- Fbn1 (fibrillin 1): ISO from ClinVar PMID:19012347
- Kcnh2 (potassium voltage-gated channel, subfamily H (eag-related), member 2): ISO from ClinVar PMID:19716085
- Kcnj16 (potassium inwardly-rectifying channel, subfamily J, member 16): ISO from ClinVar PMID:25741868
- Kcnj8 (potassium inwardly-rectifying channel, subfamily J, member 8): ISO from ClinVar PMID:25741868
- Scn10a (sodium channel, voltage-gated, type X, alpha): ISO from ClinVar PMID:24998131
- Scn5a (sodium channel, voltage-gated, type V, alpha): IAGP from MouseDO; ISO from ClinVar PMID:10508990; ISO from ClinVar PMID:27000522 | susceptibility, ISO from OMIM
- Scnn1a (sodium channel, nonvoltage-gated 1 alpha): ISO from ClinVar PMID:25741868

Disease: Brugada syndrome 1
A Brugada syndrome that has material basis in heterozygous mutation in the SCN5A gene on chromosome 3p22.
Identifier: DOID:0110218
Synonyms: BRGDA1; right bundle branch block, St segment elevation, and sudden death syndrome
Parent terms: is a Brugada syndrome; is a autosomal dominant disease
